# Interactions of HIV Vpr protein with host cellular proteins

Organism: Homo sapiens
Source: Enrichr library BioPlanet 2019
Set type: genes taking part in a curated pathway
Resource: https://tripod.nih.gov/bioplanet/

Genes (44):
BANF1, POM121, NUP210, NUP88, HMGA1, RANGAP1, RANBP1, NUP35, SLC25A6, NUP155, NUP58, NUP107, NUP214, NUP50, NUP188, SEH1L, HSPA1A, NUP42, PSIP1, GCKR, RCC1, NUP62, NUP205, NUP93, NUP98,
KPNA1, NUP133, NUP160, NUP54, NPM1, AAAS, NUP37, GCK, RAE1, SLC25A4, RAN, NUP153, TPR, XPO1, KPNB1, RANBP2, NUP43, SLC25A5, NUP85
